# post-embryonic animal organ morphogenesis (GO:0048563)

Organism: Mus musculus
Source: miEAA, GO Annotations indirect mature

microRNAs (43):
- mmu-miR-466f-3p
- mmu-miR-344c-3p
- mmu-miR-297b-3p
- mmu-miR-467d-3p
- mmu-miR-466e-3p
- mmu-miR-24-3p
- mmu-miR-297c-3p
- mmu-miR-568
- mmu-miR-669c-3p
- mmu-miR-1941-5p
- mmu-miR-344-3p
- mmu-miR-466a-3p
- mmu-miR-9-5p
- mmu-miR-3572-3p
- mmu-miR-29b-3p
- mmu-miR-362-3p
- mmu-miR-467e-3p
- mmu-miR-467g
- mmu-miR-466i-5p
- mmu-miR-10a-5p
- mmu-miR-329-3p
- mmu-miR-467c-3p
- mmu-miR-17-5p
- mmu-miR-500-3p
- mmu-miR-466k
- mmu-miR-338-5p
- mmu-miR-106b-5p
- mmu-miR-466d-3p
- mmu-miR-501-3p
- mmu-miR-466q
- mmu-miR-466n-3p
- mmu-miR-541-5p
- mmu-miR-466i-3p
- mmu-miR-466l-5p
- mmu-miR-467f
- mmu-miR-654-3p
- mmu-miR-467b-3p
- mmu-miR-7217-5p
- mmu-miR-7013-3p
- mmu-miR-3071-5p
- mmu-miR-1188-5p
- mmu-miR-466d-5p
- mmu-miR-878-5p
